Transcription factor: GATAD2B (GATA zinc finger domain containing 2B)
Species: Homo sapiens
Database: ChEA3 tissue library, muscle
Content: genes co-expressed with the factor in samples of this tissue

Co-expressed genes (299):
EP300, RPRD2, RBM33, CREBBP, PRDM2, WNK1, POGZ, KAT6B, NCOA6, TNRC6C, KMT2D, MRTFB, FAM193A, AFF1, ARID1B, ATXN2, SPEN, MARCHF6, EMSY, KDM3B, HUWE1, SNX27, MLIP, UBE4B, SPDYE16,
KMT2A, GPATCH8, HECTD4, LARP4B, ATXN7, PHF12, SETD2, GSE1, ZFPM2, NUP214, UBN2, NCOR1, SFSWAP, RERE, EP400, BPTF, ZNF592, KMT2C, ANKHD1, SETBP1, FOXJ2, CECR2, MECP2, KANSL1, ASH1L,
LMTK2, KIAA1217, CELF1, ZNF767P, ZXDC, RREB1, SRRM2, INSR, TACC2, MARF1, BICRAL, CHD7, CASZ1, STAG3, DUSP16, ZNF142, TUT4, MAVS, SIK3, KAT6A, ZNF652, ZNF532, R3HDM1, CNOT4, CLASP1,
RALGPS1, DNHD1, UBR4, TAF4, RNF214, MED14, UBAP1L, OBSCN, NIPBL, POU2F1, MSL2, FILIP1, FOXJ3, MASP2, RYR1, PER3, SYNE2, MAP4, TNRC6B, SPDYE2, MLLT10, PRPF8, PPP1R3E, RC3H1, SRCAP,
PVRIG, EPB41, SIMC1, PER2, RNPC3, ACVR2B, GARNL3, SP1, KIAA1671, RFX7, CHD2, ZCCHC2, INO80D, PHACTR4, MYO18A, ATF7IP, MAML1, DCAF5, SPEG, NFIA, DNMT3A, SVIL, LDB3, LRCH3, ATXN1,
SOX13, SOBP, CBFA2T2, MED13L, TNRC6A, AMELX, SIN3A, LRRC37A2, PBX1, NR2C2, BRD10, C10orf71, ACACB, BACH2, SECISBP2, ZZEF1, CENATAC, WNK2, ZNF423, NPIPB3, CDK5RAP2, FHIP1A, ALPK3, CEP68, ZBTB16,
ADCY2, FOXK1, ASXL2, ELF2, SORBS1, TRAPPC9, LONRF2, STAG3L5P, CXCR6, ACP6, BRD4, SYT2, CEP95, ARID2, TMCC1, FOXN3, HMCN2, RALGAPA2, MDM4, L3MBTL1, TUBGCP4, NHLRC2, CELSR2, MLXIP, VPS53,
OTUD4, NBEA, PROX1, TTN, TBC1D4, PER1, QKI, E2F8, BCL7A, EPS15L1, STYXL2, PCNT, MTUS1, SCAF4, RAD52, ZNF318, SRRM1, PNPLA7, MADD, CASTOR2, FBXO42, HIPK2, MAST2, KMT2E, CARINH,
PCM1, DPF3, QRSL1P3, ARHGAP26, ZC3H6, PUM1, SPTB, WIPF3, MYO18B, EEF2K, DMD, TTBK2, CLMN, BCL6, SSH2, RBM24, ARHGAP32, NFIC, YLPM1, ARIH1, SMYD4, OTUD7B, PPARGC1B, DENND1A, MICAL3,
SEC24B, ZHX2, PLAGL2, DICER1, RCOR3, PLET1, HMBOX1, FAM186B, RPTOR, CMYA5, ITIH6, HERC2, USP24, RP11-820K3.2, HNRNPRP1, XPNPEP3, MYSM1, PIAS1, TRPV1, SPDYE6, VPS13D, LCOR, MLYCD, SMARCA2, POLR2J3,
ZNF236, AKAP6, NPIPB5, RILPL1, PHF2, AF121897.4, HTT, SPDYE10, RAB21, MAU2, NEB, WDR59, RP11-213G2.3, PHKA2, SOX6, PHYKPL, SLC13A4, TNIK, ACTN2, GAB1, CH17-472G23.4, HDAC4, FNBP4, PRRC2C, ZNF507,
SETP10, MAK, RP11-82O19.2, IQSEC1, NOVA1, SYNRG, BTBD18, CARD8, SHANK3, ZMAT1, RANBP10, KIF1B, ZCCHC14, EZH1, ECHDC2, HELZ, NUTM2G, RUNX1T1, TMOD1, RUBCN, ENTREP1, GIGYF2, GPHN, ZNF552
